MPO Gene-Phenotype Associations
Organism: Mus musculus (genes given as human orthologs)
Source: Harmonizome
observed phenotypes of transgenic mice collected from mouse phenotyping studies

## increased partial thromboplastin time
Genes: F11, KLKB1, MGAT4B, TXNIP

## skeletal muscle endomysial fibrosis
replacement of the layer of connective tissue that ensheaths a muscle fiber by fibrous tissue resulting in separation of individual fibers (Mammalian Phenotype Ontology, MP_0009420)
Genes: DMD, DYSF, LAMA2, LARGE1, VCP

## abnormal heart apex morphology
any structural anomaly of the lowest superficial part of the heart, normally directed downward, forward, and to the left, and overlapped by the left lung and pleura; the heart apex is formed by the inferolateral part of the left ventricle and responsible for regulating ventricle contraction (Mammalian Phenotype Ontology, MP_0012515)
Genes: NODAL, TCF21, WT1

## increased insulinoma incidence
greater than the expected number of a benign epithelial neoplasm with a glandular organization arising in the pancreatic islet beta cells, occurring in a specific population in a given time period; these tumors secrete excess insulin (Mammalian Phenotype Ontology, MP_0003364)
Genes: CUL9, MEN1

## cardiac muscle necrosis
morphological changes resulting from pathological death of cardiomyocytes or a portion of the cardiac muscle tissue; usually due to irreversible damage (Mammalian Phenotype Ontology, MP_0010632)
Genes: MYLK3, SGCA

## small supraoccipital bone
reduced size of the bone on the dorsal side of the great foramen of the skull, usually forming a part of the occipital in the adult, but distinct in the young (Mammalian Phenotype Ontology, MP_0004444)
Genes: BMPER, DLX5, DMRT2, MSX2, NPR2, PSIP1

## absent uterine nk cells
absence of a natural killer cell subset that is found in the decidua of the uterus, is CD56-high, Galectin-1-positive and CD16-negative, and is the most abundant immune cell type in the decidual during the first trimester of pregnancy (Mammalian Phenotype Ontology, MP_0008047)
Genes: IL15, IL2RG

## abnormal heart atrium auricular region morphology
any structural anomaly of the small conical pouch projections located on the upper anterior portion of each atrium of the heart (Mammalian Phenotype Ontology, MP_0010489)
Genes: DNAH11, FGF10, GJA5

## increased skeletal muscle fiber diameter
increased width of the cross-sectional distance that extends from one lateral edge of a skeletal muscle fiber, through its center and to the opposite lateral edge (Mammalian Phenotype Ontology, MP_0009401)
Genes: DMD, MSTN, MYF5, MYOZ1, PLA2G4A, PPP3CA

## absent cerebellar granule layer
absence of the innermost cortical layer of the cerebellum; contains densely packed small neurons, mostly granule cells with some Golgi cells are found at the outer border (Mammalian Phenotype Ontology, MP_0000888)
Genes: ACP2, PRKAB1, RORA

## abnormal basicranium angle
a deviation from the expected angle formed by a line representing the floor of the anterior cranial fossa intersecting a line representing the axis of the clivus of the base of the skull (Mammalian Phenotype Ontology, MP_0009782)
Genes: SMG1

## abnormal sinoatrial node morphology
any structural anomaly of the small mass of modified cardiac muscle fibers located at the junction of the superior vena cava and the right atrium that is the source of contraction impulses for the heart (Mammalian Phenotype Ontology, MP_0004115)
Genes: POPDC1, MEF2C, POPDC2, SHOX2, TBX3

## retinal gliosis
increased proliferation of neuroglia in a damaged area of the retina that may lead to the formation of scar tissue (Mammalian Phenotype Ontology, MP_0009392)
Genes: CACNA1F, CBS, PXDN, TSPAN12

## enlarged pituitary intermediate lobe
increased size of the thin boundary between the adenohypophysis and neurohypophysis of the pituitary that produces melanocyte stimulating hormone (MSH); this area is small or absent in mammalian adults (Mammalian Phenotype Ontology, MP_0008370)
Genes: CDKN1B, DRD2, TPX2

## thick epidermis suprabasal layer
increased thickness of the suprabasal layer of the epidermis (Mammalian Phenotype Ontology, MP_0009612)
Genes: CD109

## absent cardiac jelly
absence of the gelatinous noncellular material between the endothelial lining and the myocardial layer of the developing heart (Mammalian Phenotype Ontology, MP_0010655)
Genes: HAS2

## large ureter
Genes: AGTR2, BMP5, DLG1, GATA2, RET

## abdominal aorta aneurysm
a protruding sac formed by the dilation of the wall of the part of the descending aorta that begins at the diaphragm and continues to the point of the common iliac arteries, resulting from a weakening of the vessel wall (Mammalian Phenotype Ontology, MP_0010659)
Genes: KLF15, TIMP3

## retinal pigment epithelium atrophy
acquired diminution of the size of the epithelial layer of the retina composed of cells containing pigment granules, associated with wasting as from death and reabsorbtion of cells, diminished cellular proliferation, decreased cellular volume, pressure, ischemia, malnutrition, reduced function or malfunction, or hormonal changes (Mammalian Phenotype Ontology, MP_0005548)
Genes: APOE, BMP7, EFEMP1, FAT1, MERTK

## abnormal hind foot hair pigmentation
an anomaly in the expected color gradient of hair covering the metatarsals and phalanges often differentially expressed in females and males (Mammalian Phenotype Ontology, MP_0009934)
Genes: KITLG

## abnormal atrioventricular bundle conduction
anomaly in the transfer of cardiac electrical impulses through the specialized cardiac muscle fibers that originates in the atrioventricular node and extends into the ventricle (Mammalian Phenotype Ontology, MP_0004116)
Genes: GJA1, IRX3

## ischium hypoplasia
underdevelopment or reduced size, usually due to a reduced number of cells, of the lowest of the three major bones that constitute each half of the pelvis, distinct at birth but later becoming fused with the ilium and pubis (Mammalian Phenotype Ontology, MP_0004690)
Genes: RUNX2

## abnormal olfactory bulb external plexiform layer morphology
any structural anomaly of the part of the olfactory bulb, lying superior to the mitral cell layer and inferior to the glomerular layer, which is mostly neuropil composed almost entirely of mitral and tufted cell dendrites, granule cell dendrites and their synaptic inputs (Mammalian Phenotype Ontology, MP_0009947)
Genes: IGF1, NDUFS4, RORA, TBR1

## abnormal dermal pigmentation
anomaly in the coloration of the dermal layer of the skin due to changes in the amount, shape, or distribution of cells producing pigment (Mammalian Phenotype Ontology, MP_0009385)
Genes: BRAF, IKBKG, SLC24A5

## fused vestibular hair cell stereocilia
coalescence of the nonmotile, actin-filled specialized microvilli (stereocilia) normally arrayed on vestibular hair cells, often resulting in giant stereocilia (Mammalian Phenotype Ontology, MP_0004516)
Genes: ITGA8, MIR96, MYO6

## abnormal kidney medullary ray morphology
any structural anomaly in the center of a renal, cortical lobule, consisting of the ascending or descending limbs of the loop of Henle or of the collecting tubules; medullary rays are regions where parallel arrays of straight tubules travel perpendicular to the capsule and extend from the cortex to the medulla (Mammalian Phenotype Ontology, MP_0011347)
Genes: ACE, BDKRB2

## abnormal polar body morphology
any structural anomaly of one of the small cells that are produced during the development of an oocyte and ultimately degenerate; a polar body contains one of the nuclei derived from the first or second meiotic division but little or no cytoplasm (Mammalian Phenotype Ontology, MP_0012736)
Genes: CTTN, FMN2, MOS, NOS3, PTGS2

## abnormal vascular smooth muscle development
anomaly in the process of forming the nonstriated, involuntary muscle tissue of the blood vessels (Mammalian Phenotype Ontology, MP_0011401)
Genes: TMSB4X

## absent epidermis stratum granulosum
absence of the layer of flattened cells containing basophilic granules of keratohyalin and lying just above the stratum spinosum (spiny layer) of the epidermis (Mammalian Phenotype Ontology, MP_0009560)
Genes: CHUK, IRF6, SFN, TP63

## abnormal myenteric nerve plexus morphology
any structural anomaly of the plexus of unmyelinated nerve fibers and postganglionic autonomic cell bodies lying in the muscular coat of the esophagus, stomach and intestines that communicate with the submucosal, subserosal and enteric plexuses (Mammalian Phenotype Ontology, MP_0010801)
Genes: GDNF, KIT

